microRNA set: 2810474O19Rik
Species: Mus musculus
Database: miEAA, miRTarBase mature

microRNAs (16):
- mmu-miR-10a-5p
- mmu-miR-10b-5p
- mmu-miR-1195
- mmu-miR-1199-5p
- mmu-miR-1896
- mmu-miR-298-5p
- mmu-miR-3082-5p
- mmu-miR-3089-5p
- mmu-miR-339-5p
- mmu-miR-363-5p
- mmu-miR-425-5p
- mmu-miR-665-3p
- mmu-miR-706
- mmu-miR-709
- mmu-miR-759
- mmu-miR-804
